Organism: Homo sapiens
Source: Enrichr library Virus-Host PPI P-HIPSTer 2020
Set type: human proteins that interact, or are predicted to interact, with a virus or viral protein
Resource: http://phipster.org/

Genes (42):
ARHGEF4 BRCA1 CD1C EGFR EGR1 ELAVL1 ESR1 EZR FCGRT FN1 GLIS3 GRB2 HDLBP HLA-B HLA-C HNRNPK IGF2BP1 ITGA4 MSN PCBP1 PCBP2 RAD23B RB1 RBL1 RBL2
SFN SMAD3 SQSTM1 SRC STAT1 STAT3 SUMO1 SUMO2 UBD VARS1 VCAM1 YWHAB YWHAE YWHAG YWHAH YWHAQ YWHAZ

Gene list: Human papillomavirus type 124 transforming protein E7 (gene: E7)
